Organism: Homo sapiens
Source: ChEA3, Enrichr query co-occurrence library
Content: the 300 genes that most often appear with the factor in gene lists submitted for enrichment analysis

Co-occurring genes (293):
TINAGL1 EGR1 FOS CPA4 PLPPR3 EGR2 CACNA1A RGS18 DLEC1 SLC6A2 NR5A1 SLURP1 PTP4A3 MELTF AURKB BHLHE40 FGFR1 CXCL10 CD200R1 MAFB MOCOS C1QTNF1 CCN2 NPPC EFNA2
LHX3 NR4A2 LMX1B MRTFA PXDN MMP25 NCOA3 ATF3 HOOK2 JUNB PRDM1 LOXL2 CXXC1 CELSR1 CDH19 IRF4 HECA LPAR1 EN2 ESR1 DHX15 HNF4A TRPM2 CDKN1A CDK5R2
FOXA1 CYP21A2 DUSP12 PAX5 OSER1 NR4A1 WNT11 SOAT2 S100G SOX9 FOXD1 TBX1 SERPINB8 FOXA2 IGFBP3 FOXC1 HHAT ALX4 BTF3P11 RUNX1 DDR2 ADH7 DMTF1 EVX1 ADM
CPNE1 CEBPB PCDHB16 HOXD10 MYB GLI2 PSMA7 PPARG NR2F2 DDIT4 NFATC2 LHFPL3 FOSB COLEC11 SMAD3 DPYSL2 CFD GTPBP4 TGFBI IL6 PAX4 FOXI1 BARX1 LHX2 MECOM
ASCL1 SGK3 LMX1A GBX2 PTGS2 CADPS2 SERPINE1 SOX17 RXRG CHD6 GATA3 ALX3 PITX2 FOXC2 CEBPD LGALSL FOXF1 GFI1B VSIG2 POU3F2 JUN SGK1 PDPK1 NR5A2 NEUROD1
FOXD3 TEAD1 CCL5 S100A9 IRF8 KCNH4 KLF6 KHSRP EGR3 POU4F1 PAX8 TRAF3 TBX3 MLF2 ONECUT1 FOXB1 ZIC1 CSTB FMO4 PDHX MUC5B POLR1G ZBTB16 EBF1 PRDM14
CDX2 LGALS12 MATN2 GFI1 SERPINB2 PAX6 S100A8 STC2 KRT19 PAX3 SOX2 FGF13 KLF4 ID3 MNX1 ASIC2 EOMES HAND1 GATA4 POU1F1 ANKRD1 LHX1 MYC PAX2 RASD1
DPT LCN2 AQP1 KLF15 MAF MMP13 MYF6 HIC1 GSC FOXQ1 IRF6 PDK4 NFIC KCNJ2 BMP2 STAT4 WT1 DLX2 FBF1 KLK6 CCL2 TNF SNAI1 LEF1 REXO2
NOBOX DLX3 MSX2 SNAI2 FOSL1 NKD2 FN1 PROX1 DLX1 MSX1 CEBPA HEY2 DUSP6 ESR2 HESX1 ABCB1 SPIC NFATC1 TBR1 IL1B SLC34A2 HOXA1 LIF ETV1 TWIST1
GATD3 HOXD13 NFIA NR4A3 NR1H4 DCN ALDH3A1 FOXH1 CREM COL5A1 ASCL2 RTBDN CPLX2 ATP12A PLXNA1 SIM2 SIX3 POLR2D LRIG1 GADD45B BDNF SLC7A11 SFRP2 LHX8 HES2
UNCX CPAMD8 ZFHX3 CYP1A2 UNC5A NR2F1 ISL1 EPAS1 CST7 KRT7 FEV EN1 HOOK1 SHH HOOK3 CYP1A1 SP8 DSP NFE2 GDF15 BTG2 POU3F3 PAX7 TAL1 TBX5
OLIG3 MEOX1 OTX2 TBXT COL3A1 HLX SOX18 NR2E3 AKR1B1 IRF1 TBX2 ESRRB EDN1 GRIN2A TNXB PITX3 BCL3 RARA

Transcription factor: PROP1 (PROP paired-like homeobox 1)
